Set: TG(14:1(9Z)/20:1(11Z)/18:1(11Z))
Species: Homo sapiens
Database: Harmonizome dataset HMDB Metabolites of Enzymes
Link: http://www.hmdb.ca/metabolites/HMDB47979
Set type: metabolite
Association: protein-metabolite associations by manual literature curation
Measurement: association by literature curation

Genes (34):
- MOGAT2 (monoacylglycerol O-acyltransferase 2)
- LIPE (lipase E, hormone sensitive type)
- PNPLA4 (patatin like domain 4, phospholipase and triacylglycerol lipase)
- DGAT2 (diacylglycerol O-acyltransferase 2)
- APOE (apolipoprotein E)
- LIPC (lipase C, hepatic type)
- LIPA (lipase A, lysosomal acid type)
- MOGAT3 (monoacylglycerol O-acyltransferase 3)
- CEL (carboxyl ester lipase)
- CPT1A (carnitine palmitoyltransferase 1A)
- CPT2 (carnitine palmitoyltransferase 2)
- APOA5 (apolipoprotein A5)
- DGAT1 (diacylglycerol O-acyltransferase 1)
- CETP (cholesteryl ester transfer protein)
- MOGAT1 (monoacylglycerol O-acyltransferase 1)
- PNLIPRP2 (pancreatic lipase related protein 2 (gene/pseudogene))
- CES1 (carboxylesterase 1)
- PNLIP (pancreatic lipase)
- PLB1 (phospholipase B1)
- APOA4 (apolipoprotein A4)
- CPT1B (carnitine palmitoyltransferase 1B)
- APOA1 (apolipoprotein A1)
- APOB (apolipoprotein B)
- MTTP (microsomal triglyceride transfer protein)
- SLC27A1 (solute carrier family 27 member 1)
- PNPLA3 (patatin like domain 3, 1-acylglycerol-3-phosphate O-acyltransferase)
- PNLIPRP1 (pancreatic lipase related protein 1)
- CD36 (CD36 molecule (CD36 blood group))
- LIPF (lipase F, gastric type)
- MGLL (monoglyceride lipase)
- LPL (lipoprotein lipase)
- P4HB (prolyl 4-hydroxylase subunit beta)
- LIPG (lipase G, endothelial type)
- APOC3 (apolipoprotein C3)
